Gene class: Elevated expression in Early primary spermatocytes (cell type) (part 2 of 2)
Species: Homo sapiens
Database: Human Protein Atlas

Genes, continued:
- HOXC9: (cell type enhanced, 4.4 nCPM)
- FANCB: (cell type enhanced, 31.4 nCPM)
- PRAME (PRAME nuclear receptor transcriptional regulator): (cell type enhanced, 13.8 nCPM)
- NRSN2: (cell type enhanced, 41.9 nCPM)
- MTCH2: (cell type enhanced, 205.2 nCPM)
- ERFL: (cell type enhanced, 3.2 nCPM)
- PXT1: (cell type enhanced, 21.3 nCPM)
- CEP15: (cell type enhanced, 158.5 nCPM)
- FAM9A: (group enriched, 70.6 nCPM)
- RPL39L: (cell type enhanced, 411.7 nCPM)
- GPHA2: (cell type enhanced, 10.2 nCPM)
- YBX2: (cell type enhanced, 29.7 nCPM)
- KBTBD13: (cell type enhanced, 1.9 nCPM)
- OR10D3: (cell type enhanced, 2.3 nCPM)
- ZNF879: (cell type enhanced, 11.8 nCPM)
- ENSG00000272980: (cell type enhanced, 14.3 nCPM)
- ANAPC15 (anaphase promoting complex subunit 15): (cell type enhanced, 137.9 nCPM)
- PLAC1: (cell type enhanced, 22.9 nCPM)
- PRR23B: (group enriched, 7.7 nCPM)
- STK31: (cell type enhanced, 130.3 nCPM)
- STIL: (cell type enhanced, 43.8 nCPM)
- ZWINT: (cell type enhanced, 128.6 nCPM)
- FBXO15: (cell type enhanced, 59.9 nCPM)
- MAGEB10: (group enriched, 11.0 nCPM)
- P4HA3: (cell type enhanced, 145.9 nCPM)
- DMBX1: (cell type enhanced, 3.0 nCPM)
- HORMAD1 (HORMA domain containing 1): (group enriched, 771.5 nCPM)
- MPP2: (cell type enhanced, 45.4 nCPM)
- SATL1: (cell type enhanced, 12.7 nCPM)
- IQSEC3: (group enriched, 65.9 nCPM)
- NUP107: (cell type enhanced, 194.4 nCPM)
- FAAP24: (cell type enhanced, 12.8 nCPM)
- PASD1: (group enriched, 43.3 nCPM)
- OTUD6A: (cell type enriched, 77.8 nCPM)
- ACER1: (cell type enhanced, 17.3 nCPM)
- ODF4: (cell type enhanced, 9.5 nCPM)
- AKR1E2: (cell type enhanced, 79.3 nCPM)
- SAE1: (cell type enhanced, 246.6 nCPM)
- GTSE1 (G2 and S-phase expressed 1): (cell type enhanced, 71.6 nCPM)
- SFR1: (cell type enriched, 252.3 nCPM)
- MAP10: (cell type enhanced, 11.4 nCPM)
- NPIPB9: (cell type enhanced, 1.3 nCPM)
- ZNF257: (cell type enhanced, 34.6 nCPM)
- AWAT2: (group enriched, 9.1 nCPM)
- WDR3 (WD repeat domain 3): (cell type enhanced, 78.0 nCPM)
- CXorf58: (cell type enhanced, 29.1 nCPM)
- FANCA: (cell type enhanced, 143.1 nCPM)
- RNF34: (cell type enhanced, 257.8 nCPM)
- MAGEA3: (group enriched, 55.1 nCPM)
- TEX11: (group enriched, 181.5 nCPM)
- SCML2: (cell type enhanced, 53.6 nCPM)
- MAPK7: (cell type enhanced, 27.1 nCPM)
- TIPE3: (cell type enhanced, 168.5 nCPM)
- ZNF585A: (cell type enhanced, 3.5 nCPM)
- CLGN: (cell type enhanced, 156.6 nCPM)
- VSNL1: (cell type enhanced, 92.4 nCPM)
- FAM228A: (cell type enhanced, 52.7 nCPM)
- LUZP4: (group enriched, 15.4 nCPM)
- SASS6 (SAS-6 centriolar assembly protein): (cell type enhanced, 84.6 nCPM)
- ULBP2: (cell type enhanced, 7.9 nCPM)
- MYO3A: (cell type enhanced, 136.6 nCPM)
- SENP1: (cell type enhanced, 119.5 nCPM)
- CETN3: (group enriched, 321.5 nCPM)
- KASH5: (cell type enhanced, 153.5 nCPM)
- ZNF716: (group enriched, 5.0 nCPM)
- XRCC6: (cell type enhanced, 532.5 nCPM)
- ZPBP2: (cell type enhanced, 241.5 nCPM)
- CPN1: (group enriched, 15.6 nCPM)
- DEPDC1 (DEP domain containing 1): (cell type enhanced, 68.9 nCPM)
- ZGRF1: (cell type enhanced, 57.1 nCPM)
- ENSG00000290317: (cell type enhanced, 1.1 nCPM)
- CEP72: (cell type enhanced, 31.6 nCPM)
- CT55: (group enriched, 15.9 nCPM)
- VCX3A: (cell type enhanced, 305.4 nCPM)
- SIGLECL1: (cell type enhanced, 40.0 nCPM)
- CEP55 (centrosomal protein 55): (cell type enhanced, 39.4 nCPM)
- C16orf95: (cell type enhanced, 83.2 nCPM)
- NASP (nuclear autoantigenic sperm protein): (cell type enhanced, 694.2 nCPM)
- CHAF1B: (cell type enhanced, 29.8 nCPM)
- ZNF473: (cell type enhanced, 48.9 nCPM)
- SPESP1-NOX5: (cell type enhanced, 16.9 nCPM)
- PKMYT1: (cell type enhanced, 125.7 nCPM)
- NCAPG: (cell type enhanced, 79.6 nCPM)
- CTU2: (cell type enhanced, 30.0 nCPM)
- MCMDC2: (cell type enhanced, 90.2 nCPM)
- PENK: (cell type enhanced, 128.7 nCPM)
- ARPC1A: (cell type enhanced, 65.9 nCPM)
- CDK1: (cell type enhanced, 67.7 nCPM)
- DCAF4L1: (group enriched, 90.7 nCPM)
- FEN1 (flap structure-specific endonuclease 1): (cell type enhanced, 3.8 nCPM)
- CDCA8: (cell type enhanced, 98.7 nCPM)
- SLC35G2: (cell type enhanced, 72.0 nCPM)
- CCDC90B: (cell type enhanced, 244.7 nCPM)
- TEX264: (cell type enhanced, 288.2 nCPM)
- EVI5L: (cell type enhanced, 102.1 nCPM)
- CCDC112: (cell type enhanced, 140.7 nCPM)
- ENSG00000289722: (cell type enhanced, 2.1 nCPM)
- ZNF729: (cell type enhanced, 6.9 nCPM)
- IQGAP3: (cell type enhanced, 17.4 nCPM)
- GPR19: (cell type enhanced, 29.3 nCPM)
- GPANK1: (cell type enhanced, 61.9 nCPM)
- MEIOB: (cell type enriched, 98.3 nCPM)
- SSX3: (group enriched, 136.0 nCPM)
- CCNB3: (cell type enriched, 89.4 nCPM)
- ZNF681: (cell type enhanced, 21.1 nCPM)
- EFCAB13: (cell type enhanced, 192.7 nCPM)
- CEP85: (cell type enhanced, 85.6 nCPM)
- CDC6 (cell division cycle 6): (cell type enhanced, 120.0 nCPM)
- ABRAXAS1: (cell type enhanced, 149.4 nCPM)
- MTBP: (cell type enhanced, 112.0 nCPM)
- AC023491.2: (cell type enhanced, 1.4 nCPM)
- OR9H1 (olfactory receptor family 9 subfamily H member 1 (gene/pseudogene)): (cell type enhanced, 2.8 nCPM)
- LYRM9: (cell type enhanced, 5.3 nCPM)
- HIRIP3: (cell type enhanced, 84.8 nCPM)
- SAAL1: (cell type enhanced, 47.6 nCPM)
- XAGE1B: (cell type enhanced, 1.7 nCPM)
- H4C6: (cell type enhanced, 4.8 nCPM)
- RBMXL3: (cell type enhanced, 26.1 nCPM)
- GMNC: (cell type enhanced, 40.1 nCPM)
- FANCD2 (FA complementation group D2): (cell type enhanced, 103.7 nCPM)
- ERCC2 (ERCC excision repair 2, TFIIH core complex helicase subunit): (cell type enhanced, 48.9 nCPM)
- RPL26L1: (cell type enhanced, 187.9 nCPM)
- TPTE2: (cell type enhanced, 134.5 nCPM)
- OR8A1: (cell type enhanced, 2.3 nCPM)
- LRRIQ3: (cell type enhanced, 122.3 nCPM)
- RUMY1: (cell type enhanced, 8.5 nCPM)
- ZWILCH: (cell type enhanced, 114.3 nCPM)
- HINFP: (cell type enhanced, 69.2 nCPM)
- EME1: (cell type enhanced, 16.0 nCPM)
- FBXO31: (cell type enhanced, 285.1 nCPM)
- MEI1: (cell type enhanced, 296.5 nCPM)
- CCDC158: (cell type enhanced, 58.1 nCPM)
- C1GALT1C1L: (cell type enhanced, 12.6 nCPM)
- TRAIP: (cell type enhanced, 17.5 nCPM)
- ORC6: (cell type enhanced, 154.4 nCPM)
- PDRG1: (cell type enhanced, 65.1 nCPM)
- CT47C1: (cell type enriched, 190.2 nCPM)
- SLBP (stem-loop histone mRNA binding protein): (cell type enhanced, 367.7 nCPM)
- TCHH: (cell type enhanced, 43.8 nCPM)
- NDC80: (cell type enhanced, 71.9 nCPM)
- RGPD4: (cell type enhanced, 5.8 nCPM)
- C10orf88: (cell type enhanced, 57.2 nCPM)
- MYCBPAP: (cell type enhanced, 38.7 nCPM)
- PRDM7: (cell type enriched, 63.6 nCPM)
- FBXO47: (cell type enriched, 131.4 nCPM)
- CDC25A: (cell type enhanced, 16.4 nCPM)
- NEU3: (cell type enhanced, 52.5 nCPM)
- SHOC1: (cell type enhanced, 178.5 nCPM)
- IFT122: (cell type enhanced, 212.7 nCPM)
- PLK4: (cell type enhanced, 28.7 nCPM)
- PRR19: (cell type enhanced, 31.2 nCPM)
- FCSK: (cell type enhanced, 38.8 nCPM)
- FAM9C: (cell type enriched, 125.8 nCPM)
- PNMA5: (cell type enhanced, 48.1 nCPM)
- TOPAZ1 (testis and ovary specific TOPAZ 1): (group enriched, 217.1 nCPM)
- DTL: (cell type enhanced, 78.0 nCPM)
- NBPF1: (cell type enhanced, 65.3 nCPM)
- HSF2: (cell type enhanced, 101.0 nCPM)
- NAA11: (cell type enhanced, 42.0 nCPM)
- CKAP2: (cell type enhanced, 184.0 nCPM)
- TICRR: (cell type enhanced, 15.0 nCPM)
- LCMT2: (cell type enhanced, 26.0 nCPM)
- HDIP1: (cell type enhanced, 164.7 nCPM)
- NUP62: (cell type enhanced, 3.7 nCPM)
- HPRT1: (cell type enhanced, 300.3 nCPM)
- WNT8A: (cell type enhanced, 1.3 nCPM)
- CMC2: (cell type enhanced, 71.6 nCPM)
- TRMT6 (tRNA methyltransferase 6 non-catalytic subunit): (cell type enhanced, 102.8 nCPM)
- PCBP3: (cell type enhanced, 415.8 nCPM)
- RAD51: (cell type enhanced, 54.4 nCPM)
- POTEA: (cell type enhanced, 3.6 nCPM)
- TUBA3C: (cell type enhanced, 526.7 nCPM)
- ADAD2: (cell type enhanced, 64.9 nCPM)
- FAM114A2: (cell type enhanced, 106.1 nCPM)
- PIWIL1: (cell type enhanced, 10.2 nCPM)
- CALR3: (cell type enhanced, 2.3 nCPM)
- HSF5: (cell type enhanced, 50.3 nCPM)
- FAM241B: (cell type enhanced, 31.4 nCPM)
- ZYG11A: (cell type enhanced, 22.2 nCPM)
- VCX: (group enriched, 1124.0 nCPM)
- MAGEB17: (group enriched, 10.1 nCPM)
- MS4A13: (cell type enhanced, 10.0 nCPM)
- CAPN11: (cell type enhanced, 10.7 nCPM)
- POC1A: (cell type enhanced, 26.8 nCPM)
- HMSD: (cell type enhanced, 8.0 nCPM)
- POU2F2: (cell type enhanced, 156.4 nCPM)
- SMC3: (cell type enhanced, 1402.2 nCPM)
- TUBB8B: (cell type enhanced, 46.6 nCPM)
- LPA: (cell type enhanced, 15.1 nCPM)
- ARHGAP19: (cell type enhanced, 2.1 nCPM)
- BARHL2: (cell type enhanced, 5.1 nCPM)
- FTHL17: (cell type enriched, 17.3 nCPM)
- SCN11A: (cell type enhanced, 49.7 nCPM)
- BEND2: (group enriched, 124.5 nCPM)
- CCDC73: (cell type enhanced, 440.2 nCPM)
- WDR87: (group enriched, 44.2 nCPM)
- VCX3B: (cell type enhanced, 326.4 nCPM)
- LDHAL6B: (group enriched, 59.8 nCPM)
- PIGK: (cell type enhanced, 119.0 nCPM)
- SHCBP1L: (group enriched, 510.7 nCPM)
- ZNF511-PRAP1: (cell type enhanced, 68.3 nCPM)
- TRAFD1: (cell type enhanced, 115.7 nCPM)
- TUBA3E: (cell type enhanced, 302.8 nCPM)
- TEX19: (cell type enriched, 404.5 nCPM)
- TEX30: (cell type enhanced, 928.9 nCPM)
- CBX1: (cell type enhanced, 463.2 nCPM)
- HTR6: (cell type enhanced, 1.1 nCPM)
- ZNF37A: (cell type enhanced, 2.1 nCPM)
- POM121L2: (group enriched, 8.4 nCPM)
- DDX39A: (cell type enhanced, 226.7 nCPM)
- FLYWCH2: (cell type enhanced, 138.8 nCPM)
- PAGE2: (group enriched, 195.9 nCPM)
- TDRD1: (cell type enhanced, 28.9 nCPM)
- FOXE1: (cell type enhanced, 2.6 nCPM)
- RDM1: (cell type enhanced, 9.3 nCPM)
- GPR156: (cell type enhanced, 34.8 nCPM)
- TIPIN: (cell type enhanced, 153.9 nCPM)
- MCM10: (cell type enhanced, 32.1 nCPM)
- NHLH2 (nescient helix-loop-helix 2): (cell type enhanced, 5.3 nCPM)
- HFM1: (cell type enhanced, 172.7 nCPM)
- H2AC1: (group enriched, 681.1 nCPM)
- TERF1: (cell type enhanced, 180.8 nCPM)
- SMC4: (cell type enhanced, 387.3 nCPM)
- RNF212 (ring finger protein 212): (cell type enhanced, 71.3 nCPM)
- KREMEN2: (cell type enhanced, 29.5 nCPM)
- PRPF31: (cell type enhanced, 30.3 nCPM)
- WNT10B: (cell type enhanced, 5.0 nCPM)
- CENPU (centromere protein U): (cell type enhanced, 469.1 nCPM)
- HDAC6: (cell type enhanced, 125.4 nCPM)
- IGF2BP1: (cell type enhanced, 60.5 nCPM)
- GINS2: (cell type enhanced, 246.7 nCPM)
- DHX34: (cell type enhanced, 92.9 nCPM)
- CNTROB: (cell type enhanced, 49.2 nCPM)
- STMND1: (cell type enhanced, 29.6 nCPM)
- USP26: (cell type enhanced, 4.5 nCPM)
- INSL6: (cell type enhanced, 50.0 nCPM)
- NCAPG2: (cell type enhanced, 71.0 nCPM)
- FANCD2OS: (cell type enhanced, 66.6 nCPM)
- CALCB: (cell type enhanced, 24.2 nCPM)
- C10orf67: (cell type enhanced, 98.3 nCPM)
- TERT: (cell type enhanced, 11.0 nCPM)
- ESCO2: (cell type enhanced, 127.1 nCPM)
- ZNF200: (cell type enhanced, 48.3 nCPM)
- UPB1: (cell type enhanced, 38.7 nCPM)
- SYCE2: (group enriched, 417.4 nCPM)
- PIGV: (cell type enhanced, 47.6 nCPM)
- ZNF492: (cell type enhanced, 12.7 nCPM)
- ASF1B: (cell type enhanced, 1.4 nCPM)
- DMRT3: (cell type enhanced, 31.0 nCPM)
- C6orf136: (cell type enhanced, 40.5 nCPM)
- TRAV8-6: (cell type enhanced, 2.5 nCPM)
- BRD8: (cell type enhanced, 220.7 nCPM)
- FKBP6: (group enriched, 126.1 nCPM)
- ZAN: (cell type enhanced, 15.6 nCPM)
- UTS2R: (cell type enhanced, 33.4 nCPM)
- SCML1: (cell type enhanced, 932.6 nCPM)
- ZKSCAN2: (cell type enhanced, 15.0 nCPM)
- PIWIL2: (cell type enhanced, 99.7 nCPM)
- DMRTC1: (cell type enhanced, 4.6 nCPM)
- TMEM147: (cell type enhanced, 348.0 nCPM)
- ESF1 (ESF1 nucleolar pre-rRNA processing protein): (cell type enhanced, 286.5 nCPM)
- ZNF723: (cell type enhanced, 31.3 nCPM)
- STRA8: (cell type enhanced, 11.0 nCPM)
- PRMT8: (cell type enhanced, 38.1 nCPM)
- MAGEA11: (group enriched, 48.3 nCPM)
- H2BW1: (group enriched, 6.9 nCPM)
- LIN9: (cell type enhanced, 72.4 nCPM)
- GRM2: (group enriched, 3.4 nCPM)
- LZIC: (cell type enhanced, 176.9 nCPM)
- SNAI3: (cell type enhanced, 47.4 nCPM)
- OVOL3: (cell type enhanced, 3.1 nCPM)
- GOLGA7: (cell type enhanced, 188.3 nCPM)
- RBMXL2: (group enriched, 110.9 nCPM)
- MYH4: (group enriched, 12.9 nCPM)
- C1orf146: (group enriched, 111.3 nCPM)
- ZCCHC17 (zinc finger CCHC-type containing 17): (cell type enhanced, 343.9 nCPM)
- PPP2R3B: (cell type enhanced, 16.9 nCPM)
- ZPBP: (cell type enhanced, 296.2 nCPM)
- FGF23: (cell type enhanced, 1.3 nCPM)
- PEX12: (cell type enhanced, 22.8 nCPM)
- WNT1: (cell type enhanced, 7.5 nCPM)
- FBXO25: (cell type enhanced, 317.5 nCPM)
- ANKRD20A1: (cell type enhanced, 24.6 nCPM)
- ATAD5: (cell type enhanced, 105.2 nCPM)
- CSAG3: (cell type enhanced, 2.6 nCPM)
- ZNF724: (cell type enhanced, 10.0 nCPM)
- TEX15: (cell type enhanced, 420.2 nCPM)
- GDF6: (cell type enhanced, 2.0 nCPM)
- MAD2L1: (cell type enhanced, 152.2 nCPM)
- SLF1: (cell type enhanced, 222.8 nCPM)
- MSH5: (cell type enhanced, 3.6 nCPM)
- ANKRD54: (cell type enhanced, 75.3 nCPM)
- BUB1 (BUB1 mitotic checkpoint serine/threonine kinase): (cell type enhanced, 119.8 nCPM)
- TMEM80: (cell type enhanced, 66.9 nCPM)
- HIGD2B: (group enriched, 10.7 nCPM)
- GGA1: (cell type enhanced, 171.4 nCPM)
- OR1M1: (cell type enhanced, 1.5 nCPM)
- XAGE5: (group enriched, 9.8 nCPM)
- MAJIN: (cell type enriched, 253.0 nCPM)
- OIP5: (cell type enhanced, 108.1 nCPM)
- PDE6D: (cell type enhanced, 224.0 nCPM)
- DSN1: (cell type enhanced, 147.5 nCPM)
- PIGP: (cell type enhanced, 416.1 nCPM)
- OR8G1: (group enriched, 5.7 nCPM)
- RFX4: (cell type enhanced, 200.7 nCPM)
- SYCE1: (cell type enhanced, 511.1 nCPM)
- PARP10: (cell type enhanced, 95.1 nCPM)
- GML: (cell type enhanced, 69.0 nCPM)
- TERB2: (group enriched, 118.6 nCPM)
- IL23A (interleukin 23 subunit alpha): (cell type enhanced, 34.9 nCPM)
- DMRTC2 (DMRT like family C2): (cell type enriched, 347.3 nCPM)
- SCAND3 (SCAN domain containing 3): (cell type enhanced, 2.8 nCPM)
- C2orf69: (cell type enhanced, 92.7 nCPM)
- HOXC11: (cell type enhanced, 5.2 nCPM)
- SLC9B1: (cell type enhanced, 100.4 nCPM)
- CIP2A: (cell type enhanced, 48.6 nCPM)
- SAGE1: (group enriched, 4.2 nCPM)
- DLGAP5: (cell type enhanced, 58.4 nCPM)
- RAD21L1: (group enriched, 103.6 nCPM)
- TOP2A: (cell type enhanced, 818.4 nCPM)
- INSM2: (cell type enhanced, 5.1 nCPM)
- M1AP: (cell type enhanced, 87.6 nCPM)
- ZIM2: (cell type enhanced, 38.7 nCPM)
- MEIOSIN (meiosis initiator): (group enriched, 82.2 nCPM)
- RNFT1 (ring finger protein, transmembrane 1): (cell type enhanced, 180.4 nCPM)
- PNMA6E: (group enriched, 49.6 nCPM)
- SHE (Src homology 2 domain containing E): (cell type enhanced, 28.4 nCPM)
- RBMY1E: (cell type enhanced, 2.0 nCPM)
- ZNF174: (cell type enhanced, 3.7 nCPM)
- POTEF: (cell type enhanced, 11.8 nCPM)
- USP6: (cell type enhanced, 65.4 nCPM)
- RAD9B: (cell type enriched, 189.9 nCPM)
- DUSP28: (cell type enhanced, 35.8 nCPM)
- GAL3ST1: (cell type enhanced, 23.0 nCPM)
- HAUS6: (cell type enhanced, 88.0 nCPM)
- CDK11B: (cell type enhanced, 162.1 nCPM)
- CNTD1: (cell type enhanced, 159.6 nCPM)
- FBF1: (cell type enhanced, 52.0 nCPM)
- C11orf65: (cell type enhanced, 249.9 nCPM)
- ART3: (group enriched, 266.6 nCPM)
- STXBP5L: (cell type enhanced, 380.3 nCPM)
- RPA2: (cell type enhanced, 224.9 nCPM)
- CCDC195: (cell type enhanced, 1.7 nCPM)
- SUPT20HL1: (cell type enriched, 6.4 nCPM)
- IFT81: (cell type enhanced, 243.9 nCPM)
- RECQL4: (cell type enhanced, 32.4 nCPM)
- CT45A1: (group enriched, 7.5 nCPM)
- DAZL: (cell type enhanced, 306.7 nCPM)
- DPEP3: (group enriched, 428.2 nCPM)
- FANCI (FA complementation group I): (cell type enhanced, 179.0 nCPM)
- PLD6: (cell type enhanced, 25.4 nCPM)
- CTCFL: (cell type enhanced, 132.7 nCPM)
- ZNF662: (cell type enhanced, 8.5 nCPM)
- ASZ1: (cell type enhanced, 130.7 nCPM)
- THAP7: (cell type enhanced, 206.2 nCPM)
- BBS4: (cell type enhanced, 122.1 nCPM)
- CHRNA5: (cell type enhanced, 37.2 nCPM)
- PIH1D2: (cell type enhanced, 67.0 nCPM)
- CPT2: (cell type enhanced, 71.2 nCPM)
- DND1: (cell type enhanced, 10.5 nCPM)
- DMRT1: (cell type enhanced, 33.3 nCPM)
- MAGEC1: (cell type enhanced, 22.7 nCPM)
- RCN2 (reticulocalbin 2): (cell type enhanced, 467.4 nCPM)
- CDC45: (cell type enhanced, 116.0 nCPM)
- SSX5 (SSX family member 5): (group enriched, 5.2 nCPM)
- ENTHD1 (ENTH domain containing 1): (cell type enhanced, 125.1 nCPM)
- STRC: (cell type enhanced, 2.9 nCPM)
- ZNF728: (cell type enhanced, 13.8 nCPM)
- SLC2A14: (cell type enhanced, 64.0 nCPM)
- MRGPRX3: (cell type enhanced, 3.6 nCPM)
- GDPD4: (cell type enhanced, 127.1 nCPM)
- PTH2: (cell type enhanced, 2.0 nCPM)
- TIGD6: (cell type enhanced, 19.2 nCPM)
- H1-6 (H1.6 linker histone, cluster member): (cell type enhanced, 7.2 nCPM)
- MEIOC: (cell type enhanced, 302.8 nCPM)
- CDCA5: (cell type enhanced, 36.3 nCPM)
- LRRC14: (cell type enhanced, 29.0 nCPM)
- OR3A2: (cell type enhanced, 63.8 nCPM)
- MOV10L1: (cell type enhanced, 167.4 nCPM)
- VRK1: (cell type enhanced, 281.9 nCPM)
- SKA3: (cell type enhanced, 29.7 nCPM)
- CENPS: (cell type enhanced, 13.0 nCPM)
- HAPSTR2: (cell type enhanced, 5.8 nCPM)
- NMBR: (cell type enhanced, 16.0 nCPM)
- BRCA2: (cell type enhanced, 183.5 nCPM)
- TAF12: (cell type enhanced, 333.0 nCPM)
- DPF1: (cell type enhanced, 15.3 nCPM)
- HLTF: (cell type enhanced, 202.7 nCPM)
- KDM4D (lysine demethylase 4D): (cell type enhanced, 41.2 nCPM)
- OR2AG2: (cell type enhanced, 2.6 nCPM)
- SNAPC1: (cell type enhanced, 139.6 nCPM)
- HERC5: (group enriched, 470.2 nCPM)
- GGACT: (cell type enhanced, 24.2 nCPM)
- HELLS: (cell type enhanced, 224.4 nCPM)
- CNTRL: (cell type enhanced, 406.1 nCPM)
- HYAL4: (cell type enhanced, 10.8 nCPM)
- HSF2BP: (cell type enhanced, 87.5 nCPM)
- NETO2: (cell type enhanced, 82.5 nCPM)
- RPS6KL1: (cell type enhanced, 34.6 nCPM)
- CCDC171: (cell type enhanced, 233.6 nCPM)
- SPDL1: (cell type enhanced, 132.9 nCPM)
- EEF1AKMT2: (cell type enhanced, 12.6 nCPM)
- RUMY3: (cell type enhanced, 6.8 nCPM)
- SMC2: (cell type enhanced, 120.6 nCPM)
- EXOC3L1: (cell type enhanced, 11.8 nCPM)
- GCSAML: (cell type enhanced, 23.8 nCPM)
- KNTC1: (cell type enhanced, 95.5 nCPM)
- NLRP14: (cell type enhanced, 5.6 nCPM)
- GRIK5: (cell type enhanced, 43.6 nCPM)
- OR1D2: (group enriched, 2.4 nCPM)
- TRMT10A: (cell type enhanced, 113.8 nCPM)
- NCAPH: (cell type enhanced, 71.5 nCPM)
- GDPD1 (glycerophosphodiester phosphodiesterase domain containing 1): (cell type enhanced, 112.4 nCPM)
- TLCD3B: (cell type enhanced, 37.0 nCPM)
- MMS22L: (cell type enhanced, 132.3 nCPM)
- CFAP97D2: (cell type enhanced, 79.8 nCPM)
- KIF20A: (cell type enhanced, 17.1 nCPM)
- TDRD5: (cell type enhanced, 44.8 nCPM)
- MAP1LC3C: (cell type enhanced, 1.6 nCPM)
- RAD17: (cell type enhanced, 56.6 nCPM)
- FANCG: (cell type enhanced, 12.4 nCPM)
- TPRX1: (cell type enhanced, 2.4 nCPM)
- CCDC178: (cell type enhanced, 70.5 nCPM)
- CSAG1: (cell type enhanced, 5.5 nCPM)
- TEDC2: (cell type enhanced, 13.1 nCPM)
- CIAPIN1: (cell type enhanced, 155.2 nCPM)
- TPR: (cell type enhanced, 662.1 nCPM)
- TENT5D: (cell type enhanced, 7.9 nCPM)
- TEX12: (cell type enriched, 4.3 nCPM)
- RBL1: (cell type enhanced, 145.2 nCPM)
- DDX43: (cell type enhanced, 50.3 nCPM)
- TMEM145: (cell type enhanced, 19.6 nCPM)
- STMN1: (cell type enhanced, 676.5 nCPM)
- SKOR2 (SKI family transcriptional corepressor 2): (cell type enhanced, 15.4 nCPM)
- ZMYND10: (cell type enhanced, 129.3 nCPM)
- IFT88: (cell type enhanced, 375.3 nCPM)
- MYH13: (cell type enhanced, 7.5 nCPM)
- CRELD2: (cell type enhanced, 152.5 nCPM)
- ARHGAP33: (cell type enhanced, 23.1 nCPM)
- ENSG00000271254: (cell type enhanced, 192.5 nCPM)
- PRR23C: (group enriched, 3.0 nCPM)
- PRSS41: (group enriched, 78.6 nCPM)
- ASPM: (cell type enhanced, 51.0 nCPM)
- SLC9A5: (cell type enhanced, 43.8 nCPM)
- OR8G3: (cell type enhanced, 2.9 nCPM)
- GPAA1: (cell type enhanced, 257.4 nCPM)
- H4C3 (H4 clustered histone 3): (cell type enhanced, 3643.3 nCPM)
- RAB6D: (cell type enhanced, 3.5 nCPM)
- GOLGA8H: (cell type enhanced, 3.7 nCPM)
- COX8C: (cell type enhanced, 175.1 nCPM)
- TEX13C: (group enriched, 10.5 nCPM)
